# ZBTB11 (zinc finger and BTB domain containing 11)

Organism: Homo sapiens
Source: ChEA3 tissue library, circulatory
Content: genes co-expressed with the factor in samples of this tissue

Co-expressed genes (300):
RLF, RLIM, ZNF451, ZNF654, MIB1, MORC3, RIF1, KIAA1586, LTN1, UBR2, FBXO30, ERCC6L2, ZNF644, SP3, ZBED6, ZZZ3, EXOC8, BIRC6, SRFBP1, VCPIP1, RAB3GAP2, ACAP2, ERBIN, LEMD3, MED13,
RBM27, RAPGEF6, PPP1R12A, ARFGEF1, SETX, CHD1, PRKD3, POLK, MAN1A2, TRAPPC8, RAP2A, SBNO1, DIS3, WDR89, CUL5, PPP4R2, DMXL1, HCFC2, UBE3A, ZNF148, ZNF407, XRN1, BNIP2, ZBTB1, ATR,
KDM5A, SOCS6, DNAJB14, APPL1, APPBP2, LIN7C, PIKFYVE, FEM1B, BTAF1, ZNF12, KIF27, ZFX, TULP4, TAOK1, B3GALNT2, ATF2, RANBP2, UBR5, ZBTB41, TRIM33, ZDBF2, UBR1, CCNT1, CEP350, SLC60A2,
AHCTF1, DENND4A, WAPL, DENND4C, USP9X, ATE1, CTDSPL2, CHM, BDP1, PTPN4, UBA6, HECTD1, FBXL3, USP34, ZNF460, WDR7, PANK3, REST, PPP4R3B, HELZ, ZHX1, CPSF2, DOP1A, AFTPH, CACUL1,
TOGARAM1, EDEM3, ZFYVE16, ATAD2B, PPP6R3, PHF20L1, FAM199X, TASOR, DST, ANKRD13C, CEP97, METTL15, ZNF189, ZNF770, EDRF1, PALS2, USP47, GPATCH2L, ZNF24, CEP295, SIKE1, MFN1, CDK13, SLC25A46, USP37,
PTAR1, VPS13C, DYRK1A, BRWD1, CCNJP2, MTMR9, SOCS4, RP11-274B21.1, CRYBG3, SMC5, USP24, HAPSTR1, CAND1, PIK3CA, PRR14L, ZNF160, RICTOR, TBC1D12, NRIP1, SLK, FOXN2, FBXW7, ANGEL2, PEX13, TRIM23,
RNF217, SLC35F5, CNTLN, USP33, ROCK2, ZNF234, UEVLD, ZNF252P, RHOT1, TRIP11, SPG11, MLH3, CHD9, DCAF17, GIGYF2, FRYL, TUT7, PHF3, UBE2CP1, ZYG11B, ZFP30, CREB1, PDS5B, TASOR2, ZNF417,
TBL1XR1, SMAD5, XIAP, ZNF292, RBAK, SMAD4, RB1CC1, KLHL15, ARL5A, ANKRD26, NPAT, OXR1, PCM1, BLTP3B, NEK4, UHMK1, ZMYM2, FNDC3A, NBEAL1, TNKS2, MACF1, DCUN1D1, RP11-176H8.1, SAMD8, ZC3H11A,
RAB8B, ADAM10, STAG1, AFG2A, ATL2, NUFIP2, SPOPL, SPAG9, INTS2, CCDC186, ZNF638, FNDC3B, FBXL4, FER, KIDINS220, ZNF639, LRRC58, RUFY2, ZNF765, ZNF780A, BLTP1, PALS1, SLC4A7, IPMK, CTD-2245F17.3,
SNX13, ZNF426, ZNF615, APC, ZNF805, ARHGAP12, BBX, DICER1, TPR, ZNF264, NIN, CSNK1A1, HLA-DPB2, CDC73, SKIC3, ZNF788P, ZBTB10, MYO9A, TVP23CP1, ZNF800, HACE1, DCP2, RP11-123C21.3, MTAP, RP11-5N19.3,
CEP85L, DPP8, TTC21B, RP11-214J9.1, CPLANE1, SLF2, SBF2, OTULIN, AGTPBP1, ZNF555, FMR1, ANKRD36C, ARID2, MIA3, RP11-673D15.8, ZDHHC17, FYTTD1, AKAP11, OTUD7B, TBC1D23, PCNX1, ATRX, DCUN1D4, ZNF548, KIF5B,
NCOA3, CEP192, ZNF484, PHIP, ZNF557, ELF2, CFAP97, ZNF224, OPA1, DUTP7, NPHP3, ZBTB43, ACOX1, RUFY3, KTN1, RP11-252A24.2, NBN, PDS5A, NCKAP1, ZNF808, THOC2, STXBP4, CENPC, GAPVD1, CCDC66
